Organism: Homo sapiens
Source: Harmonizome dataset GeneRIF Biological Term Annotations
Set type: biological term
Association: gene-biological term associations from literature-supported statements describing functions of genes
Measurement: association by literature curation

Genes (12):
- IFI44 (interferon induced protein 44)
- RPP40 (ribonuclease P/MRP subunit p40)
- VAPA (VAMP associated protein A)
- IFITM2 (interferon induced transmembrane protein 2)
- CIAO1 (cytosolic iron-sulfur assembly component 1)
- EIF2AK2 (eukaryotic translation initiation factor 2 alpha kinase 2)
- TLR3 (toll like receptor 3)
- IFITM3 (interferon induced transmembrane protein 3)
- RSAD2 (radical S-adenosyl methionine domain containing 2)
- IRF9 (interferon regulatory factor 9)
- POP1 (POP1 ribonuclease P/MRP subunit)
- PRDM1 (PR/SET domain 1)

Set: viperin
